GO term: cellular response to toxic substance
Species: Candida tropicalis MYA-3404
Database: Gene Ontology annotations
Description: Any process that results in a change in state or activity of a cell (in terms of movement, secretion, enzyme production, gene expression, etc.) as a result of a toxic stimulus.
Identifier: GO:0097237
Parent terms: is a response to toxic substance; is a cellular response to chemical stimulus
Child terms with annotated genes: cellular detoxification (3)
Aspect: biological process
Evidence codes: IEA electronic annotation

Genes annotated directly (1):
- KRE9 (Kre9p): acts upstream of or within, IEA

Further genes annotated to more specific terms (3):
CTRG_02543 CTRG_05888 TRR1
